# [acyl-carrier-protein] phosphodiesterase activity

Organism: Escherichia coli K-12
Source: Gene Ontology annotations
Aspect: molecular function
Evidence codes: IBA biological aspect of ancestor; IDA direct assay; IEA electronic annotation

Catalysis of the reaction: [acyl-carrier protein] + H2O = 4'-phosphopantetheine + apoprotein.

Genes annotated directly (1):
- acpH (acyl carrier protein phosphodiesterase): enables, IDA PMID:4290442; IEA; IBA

Identifier: GO:0008770
Synonyms: [acyl-carrier protein] phosphodiesterase activity; ACP phosphodiesterase activity
Parent terms: is a phosphoric diester hydrolase activity; is a catalytic activity, acting on a protein
